# Angiofollicular lymph hyperplasia

Organism: Homo sapiens
Source: Enrichr library Rare Diseases AutoRIF ARCHS4 Predictions
Set type: genes associated with a disease
Resource: https://amp.pharm.mssm.edu/geneshot/

Genes (200):
PLCB2, GNAI2, FMNL1, DNM2, ANXA11, RAPGEF1, TBC1D2B, TYMP, TRAPPC14, STX11, TOM1, TMEM127, LAP3, RPS6KA1, EHD1, RIN3, TYK2, ISY1-RAB43, PPP1R9B, UNC93B1, NLRC5, IL10RA, MGAT1, OAS2, DOCK2,
NFKB1, CTDSP1, MBD2, GRK2, SEPTIN9, CTSS, ZC3H12A, TFEB, FBRS, PPP1R18, ADAR, TMBIM1, CEBPB, TNFRSF14, HLA-A, TLR8, EHBP1L1, ITGAX, MAPKAPK2, CSK, DENND4B, LSP1, LCP1, TNFRSF1B, GAK,
LYN, PARP10, PIM3, ARRB2, CD4, HCLS1, IGF2R, ZNFX1, N4BP1, SQOR, KLF13, NBEAL2, ADCY7, GMIP, PPM1M, GRK6, EML3, HLA-E, CTSZ, PARP14, ADAM8, SIRPA, SUN2, SPI1, PLEKHO2,
NADK, NCF2, USF2, PNPLA6, IRF5, WAS, AP5B1, TLR2, OAS1, RAB35, TRAF1, TNFAIP2, NINJ1, FURIN, ZNF710, GRN, PIK3R5, LILRB3, TRAPPC10, IFNGR2, SLC15A3, TNIP1, ACSL1, SMAP2, CHMP4B,
MOGS, EFHD2, CORO1A, SBNO2, CSF2RB, TRIM25, LRP10, RASSF5, ARHGAP27, IL4R, NOD2, PTPN6, PIK3AP1, LAPTM5, TGOLN2, TCIRG1, PILRA, ARHGAP4, SIPA1, IL17RA, NUCB1, UPF1, MYO1G, HLA-B, ELF4,
RELB, ARHGEF1, DHX58, MX2, GBP2, BCL3, CYTH4, KDM2A, OSCAR, KIAA0040, PRKCD, PFKFB3, RIPK1, MAN2B1, TGFB1, SH3BP1, TLN1, STK40, PTK2B, CMTR1, NFKBIE, GPSM3, PTPN1, ANAPC2, KHNYN,
WIPF1, CCR5, ARHGAP30, RXRA, ELL, LAMP1, PIK3CD, TICAM1, MVP, TEP1, RHOG, MYO9B, CYBA, MCL1, LGALS9, AMPD3, ARAP1, WDR1, LITAF, NFKB2, CHST15, RNF19B, PPP6R1, ARHGAP45, ADGRE5,
NCKAP1L, CYTH1, WDR81, CRTC2, PARP12, ARHGEF2, OGFR, NCF1, STXBP2, ZDHHC5, SECTM1, ARHGEF18, NCF1B, LILRB2, PLEKHM2, TAP1, VASP, HELZ2, AKNA, FCGRT, APOBR, STAT6, THEMIS2, NCF1C, HCK
